# Infant Leukemia

Organism: Homo sapiens
Source: DisGeNET, all sources
Class: Neoplastic Process

Score 0.1 to 0.3 (1):
KMT2A

Score below 0.1, mostly text-mined (26):
AFF4 ETV6 AFF1 FLT3 NAT2 BCR RUNX1 CD19 CD22 CD34 NQO1 FUT1 HPRT1 IGF2 AFF3 LIPA MLLT1 MPO NEB TNF TOP2A TOP2B NEBL SLCO6A1 GSTK1
ALL1

UMLS: C4054726
